Echovirus E15 VP1
Homo sapiens, Enrichr library Virus-Host PPI P-HIPSTer 2020

Set type: human proteins that interact, or are predicted to interact, with a virus or viral protein
Resource: http://phipster.org/

Genes (50):
- NOTCH1 (notch receptor 1)
- ATM (ATM serine/threonine kinase)
- FBLN7 (fibulin 7)
- SUSD4 (sushi domain containing 4)
- SVEP1 (sushi, von Willebrand factor type A, EGF and pentraxin domain containing 1)
- CFHR1 (complement factor H related 1)
- CSMD1 (CUB and Sushi multiple domains 1)
- STAT3 (signal transducer and activator of transcription 3)
- CFHR5 (complement factor H related 5)
- RAD23B (RAD23 nucleotide excision repair protein B)
- CFH (complement factor H)
- YWHAQ (tyrosine 3-monooxygenase/tryptophan 5-monooxygenase activation protein theta)
- BAG3 (BAG cochaperone 3)
- ICAM1 (intercellular adhesion molecule 1)
- VARS1 (valyl-tRNA synthetase 1)
- GRB2 (growth factor receptor bound protein 2)
- CSMD3 (CUB and Sushi multiple domains 3)
- BRCA1 (BRCA1 DNA repair associated)
- NPM1 (nucleophosmin 1)
- EP300 (EP300 lysine acetyltransferase)
- CSNK2A2 (casein kinase 2 alpha 2)
- YWHAZ (tyrosine 3-monooxygenase/tryptophan 5-monooxygenase activation protein zeta)
- PFAS (phosphoribosylformylglycinamidine synthase)
- CFHR4 (complement factor H related 4)
- FASLG (Fas ligand)
- CSMD2 (CUB and Sushi multiple domains 2)
- STAT1 (signal transducer and activator of transcription 1)
- YWHAE (tyrosine 3-monooxygenase/tryptophan 5-monooxygenase activation protein epsilon)
- LILRB2 (leukocyte immunoglobulin like receptor B2)
- SELP (selectin P)
- CD46 (CD46 molecule)
- YWHAH (tyrosine 3-monooxygenase/tryptophan 5-monooxygenase activation protein eta)
- SRC (SRC proto-oncogene, non-receptor tyrosine kinase)
- VCAM1 (vascular cell adhesion molecule 1)
- CFHR3 (complement factor H related 3)
- FN1 (fibronectin 1)
- CFHR2 (complement factor H related 2)
- GABBR1 (gamma-aminobutyric acid type B receptor subunit 1)
- YWHAB (tyrosine 3-monooxygenase/tryptophan 5-monooxygenase activation protein beta)
- C4BPB (complement component 4 binding protein beta)
- CSNK2A1 (casein kinase 2 alpha 1)
- CD55 (CD55 molecule (Cromer blood group))
- SRPK2 (SRSF protein kinase 2)
- DIAPH1 (diaphanous related formin 1)
- EZR (ezrin)
- CD8A (CD8 subunit alpha)
- LILRB1 (leukocyte immunoglobulin like receptor B1)
- SFN (stratifin)
- UBC (ubiquitin C)
- YWHAG (tyrosine 3-monooxygenase/tryptophan 5-monooxygenase activation protein gamma)
